# PD135059

Organism: Homo sapiens
Source: Probes & Drugs

Targets (4):
- MAP2K7 (mitogen-activated protein kinase kinase 7): covalent
- MAPK10 (mitogen-activated protein kinase 10): covalent; biochemical pActivity 8.7
- MAPK14 (mitogen-activated protein kinase 14): covalent; biochemical pActivity 5.71
- SGK1 (serum/glucocorticoid regulated kinase 1): covalent
